# dorsal sensory complex proper primordium

Organism: Drosophila melanogaster
Source: Alliance of Genome Resources curated wild-type expression

A(n) primordium that develops into some embryonic dorsal sensory organ precursor cluster. It develops from some dorsal sensory complex primordium.

Genes expressed here (156):
- Poxn: (embryonic stage 15, RNA in situ); (embryonic stage 14, RNA in situ); 2 more
- CG16789 (uncharacterized protein): (embryonic stage 14, RNA in situ); (embryonic stage 15, RNA in situ); 2 more
- igl: (embryonic stage 15, RNA in situ); (embryonic stage 13, RNA in situ); 2 more
- zld: (embryonic stage 14, RNA in situ); (embryonic stage 15, RNA in situ); 2 more
- CG6055: (embryonic stage 13, RNA in situ); (embryonic stage 16, RNA in situ); 2 more
- Tektin-A: (embryonic stage 16, RNA in situ); (embryonic stage 13, RNA in situ); 2 more
- lola: (embryonic stage 14, RNA in situ); (embryonic stage 13, RNA in situ); 2 more
- onecut: (embryonic stage 15, RNA in situ); (embryonic stage 13, RNA in situ); 2 more
- Naam: (embryonic stage 13, RNA in situ); (embryonic stage 16, RNA in situ); 2 more
- Rab3: (embryonic stage 14, RNA in situ); (embryonic stage 13, RNA in situ); 2 more
- nompA: (embryonic stage 13, RNA in situ); (embryonic stage 16, RNA in situ); 2 more
- CRMP: (embryonic stage 16, RNA in situ); (embryonic stage 15, RNA in situ); 2 more
- CG14762: (embryonic stage 15, RNA in situ); (embryonic stage 14, RNA in situ); 2 more
- Cph: (embryonic stage 15, RNA in situ); (embryonic stage 16, RNA in situ); 2 more
- CG11247: (embryonic stage 15, RNA in situ); (embryonic stage 13, RNA in situ); 2 more
- lbm: (embryonic stage 16, RNA in situ); (embryonic stage 14, RNA in situ); 2 more
- Zn72D: (embryonic stage 14, RNA in situ); (embryonic stage 15, RNA in situ); 2 more
- dve: (embryonic stage 14, RNA in situ); (embryonic stage 16, RNA in situ); 2 more
- CenG1A: (embryonic stage 16, RNA in situ); (embryonic stage 14, RNA in situ); 2 more
- CG13928: (embryonic stage 15, RNA in situ); (embryonic stage 14, RNA in situ); 2 more
- Octbeta1R: (embryonic stage 16, RNA in situ); (embryonic stage 13, RNA in situ); 2 more
- comt (comatose): (embryonic stage 13, RNA in situ); (embryonic stage 14, RNA in situ); 2 more
- CG31872: (embryonic stage 16, RNA in situ); (embryonic stage 14, RNA in situ); 2 more
- CG6225: (embryonic stage 14, RNA in situ); (embryonic stage 16, RNA in situ); 2 more
- sc: (embryonic stage 14, RNA in situ); (embryonic stage 16, RNA in situ); 2 more
- chn: (embryonic stage 15, RNA in situ); (embryonic stage 14, RNA in situ); 2 more
- CG9135: (embryonic stage 16, RNA in situ); (embryonic stage 13, RNA in situ); 2 more
- CG5435: (embryonic stage 15, RNA in situ); (embryonic stage 14, RNA in situ); 2 more
- insc: (embryonic stage 14, RNA in situ); (embryonic stage 15, RNA in situ); 2 more
- CG31675: (embryonic stage 16, RNA in situ); (embryonic stage 13, RNA in situ); 2 more
- dap: (embryonic stage 15, RNA in situ); (embryonic stage 14, RNA in situ); 2 more
- Rop: (embryonic stage 15, RNA in situ); (embryonic stage 16, RNA in situ); 2 more
- Rfx: (embryonic stage 13, RNA in situ); (embryonic stage 15, RNA in situ); 2 more
- wrapper: (embryonic stage 13, RNA in situ); (embryonic stage 15, RNA in situ); 2 more
- bdl: (embryonic stage 13, RNA in situ); (embryonic stage 16, RNA in situ); 2 more
- CG32006: (embryonic stage 13, RNA in situ); (embryonic stage 16, RNA in situ); 2 more
- Syt4: (embryonic stage 15, RNA in situ); (embryonic stage 16, RNA in situ); 2 more
- chinmo: (embryonic stage 13, RNA in situ); (embryonic stage 15, RNA in situ); 2 more
- SP555: (embryonic stage 16, RNA in situ); (embryonic stage 15, RNA in situ); 2 more
- dco: (embryonic stage 16, RNA in situ); (embryonic stage 13, RNA in situ); 2 more
- CG14042 (uncharacterized protein): (embryonic stage 16, RNA in situ); (embryonic stage 15, RNA in situ); 2 more
- IFT46 (Intraflagellar transport 46): (embryonic stage 14, RNA in situ); (embryonic stage 16, RNA in situ); 2 more
- AnxB10: (embryonic stage 14, RNA in situ); (embryonic stage 15, RNA in situ); 2 more
- spi: (embryonic stage 15, RNA in situ); (embryonic stage 13, RNA in situ); 2 more
- lov: (embryonic stage 15, RNA in situ); (embryonic stage 14, RNA in situ); 2 more
- Cam: (embryonic stage 16, RNA in situ); (embryonic stage 15, RNA in situ); 2 more
- Ir25a: (embryonic stage 16, RNA in situ); (embryonic stage 14, RNA in situ); 2 more
- ktub: (embryonic stage 15, RNA in situ); (embryonic stage 16, RNA in situ); 2 more
- CG12374: (embryonic stage 15, RNA in situ); (embryonic stage 14, RNA in situ); 2 more
- peb: (embryonic stage 13, RNA in situ); (embryonic stage 15, RNA in situ); 2 more
- Dnaaf6: (embryonic stage 13, RNA in situ); (embryonic stage 16, RNA in situ); 2 more
- cato: (embryonic stage 13, RNA in situ); (embryonic stage 15, RNA in situ); 2 more
- pip (pipe): (embryonic stage 15, RNA in situ); (embryonic stage 13, RNA in situ); 2 more
- Ets65A: (embryonic stage 16, RNA in situ); (embryonic stage 15, RNA in situ); 2 more
- CG4133 (uncharacterized protein): (embryonic stage 15, RNA in situ); (embryonic stage 13, RNA in situ); 2 more
- nudC: (embryonic stage 15, RNA in situ); (embryonic stage 16, RNA in situ); 2 more
- cpo: (embryonic stage 13, RNA in situ); (embryonic stage 16, RNA in situ); 2 more
- repo: (embryonic stage 13, RNA in situ); (embryonic stage 14, RNA in situ); 2 more
- kn: (embryonic stage 14, RNA in situ); (embryonic stage 16, RNA in situ); 2 more
- scrt: (embryonic stage 15, RNA in situ); (embryonic stage 16, RNA in situ); 2 more
- CG42724: (embryonic stage 13, RNA in situ); (embryonic stage 15, RNA in situ); 2 more
- Efhc1.2: (embryonic stage 15, RNA in situ); (embryonic stage 14, RNA in situ); 2 more
- CG14883: (embryonic stage 14, RNA in situ); (embryonic stage 15, RNA in situ); 2 more
- rau: (embryonic stage 13, RNA in situ); (embryonic stage 15, RNA in situ); 2 more
- Gbeta13F: (embryonic stage 16, RNA in situ); (embryonic stage 14, RNA in situ); 2 more
- pont: (embryonic stage 13, RNA in situ); (embryonic stage 14, RNA in situ); 2 more
- dnd: (embryonic stage 15, RNA in situ); (embryonic stage 14, RNA in situ); 2 more
- tipE: (embryonic stage 14, RNA in situ); (embryonic stage 13, RNA in situ); 2 more
- Rab2 (Rab2): (embryonic stage 15, RNA in situ); (embryonic stage 13, RNA in situ); 2 more
- Dnaaf4: (embryonic stage 15, RNA in situ); (embryonic stage 16, RNA in situ); 2 more
- TP53INP: (embryonic stage 13, RNA in situ); (embryonic stage 15, RNA in situ); 2 more
- sv: (embryonic stage 13, RNA in situ); (embryonic stage 14, RNA in situ); 2 more
- CG17124: (embryonic stage 16, RNA in situ); (embryonic stage 14, RNA in situ); 2 more
- Pif1A (PFTAIRE-interacting factor 1A): (embryonic stage 16, RNA in situ); (embryonic stage 15, RNA in situ); 2 more
- CG18675: (embryonic stage 13, RNA in situ); (embryonic stage 15, RNA in situ); 2 more
- Pif1B: (embryonic stage 13, RNA in situ); (embryonic stage 14, RNA in situ); 2 more
- sick: (embryonic stage 14, RNA in situ); (embryonic stage 16, RNA in situ); 2 more
- CG5641: (embryonic stage 13, RNA in situ); (embryonic stage 15, RNA in situ); 2 more
- CG3618: (embryonic stage 13, RNA in situ); (embryonic stage 14, RNA in situ); 2 more
- Flo1: (embryonic stage 15, RNA in situ); (embryonic stage 14, RNA in situ); 2 more
- nerfin-1: (embryonic stage 16, RNA in situ); (embryonic stage 15, RNA in situ); 2 more
- Kank: (embryonic stage 15, RNA in situ); (embryonic stage 13, RNA in situ); 2 more
- Hsp83: (embryonic stage 16, RNA in situ); (embryonic stage 14, RNA in situ); 2 more
- mira: (embryonic stage 13, RNA in situ); (embryonic stage 16, RNA in situ); 2 more
- CG13305: (embryonic stage 13, RNA in situ); (embryonic stage 14, RNA in situ); 2 more
- ppk: (embryonic stage 15, RNA in situ); (embryonic stage 13, RNA in situ); 2 more
- Dnaaf5: (embryonic stage 16, RNA in situ); (embryonic stage 13, RNA in situ); 2 more
- Sox15: (embryonic stage 16, RNA in situ); (embryonic stage 15, RNA in situ); 2 more
- dpa: (embryonic stage 14, RNA in situ); (embryonic stage 16, RNA in situ); 2 more
- CG6126: (embryonic stage 14, RNA in situ); (embryonic stage 13, RNA in situ); 2 more
- Dgk: (embryonic stage 16, RNA in situ); (embryonic stage 13, RNA in situ); 2 more
- CG43693: (embryonic stage 16, RNA in situ); (embryonic stage 13, RNA in situ); 2 more
- janA: (embryonic stage 13, RNA in situ); (embryonic stage 15, RNA in situ); 2 more
- dpr13: (embryonic stage 16, RNA in situ); (embryonic stage 14, RNA in situ); 2 more
- ru (roughoid): (embryonic stage 16, RNA in situ); (embryonic stage 13, RNA in situ); 2 more
- CG5196 (uncharacterized protein): (embryonic stage 14, RNA in situ); (embryonic stage 15, RNA in situ); 2 more
- ase: (embryonic stage 13, RNA in situ); (embryonic stage 15, RNA in situ); 2 more
- Nrg: (embryonic stage 16, RNA in situ); (embryonic stage 13, RNA in situ); 2 more
- Su(H): (embryonic stage 16, RNA in situ); (embryonic stage 15, RNA in situ); 2 more
- sens: (embryonic stage 13, RNA in situ); (embryonic stage 14, RNA in situ); 2 more
- CG16984: (embryonic stage 13, RNA in situ); (embryonic stage 16, RNA in situ); 2 more
- TTLL5: (embryonic stage 13, RNA in situ); (embryonic stage 16, RNA in situ); 2 more
- CG17724 (uncharacterized protein): (embryonic stage 15, RNA in situ); (embryonic stage 13, RNA in situ); 2 more
- CG45105: (embryonic stage 16, RNA in situ); (embryonic stage 15, RNA in situ); 2 more
- CG6980: (embryonic stage 14, RNA in situ); (embryonic stage 13, RNA in situ); 2 more
- CG11426: (embryonic stage 16, RNA in situ); (embryonic stage 15, RNA in situ); 2 more
- CG3085 (uncharacterized protein): (embryonic stage 16, RNA in situ); (embryonic stage 13, RNA in situ); 2 more
- CG8560: (embryonic stage 14, RNA in situ); (embryonic stage 16, RNA in situ); 2 more
- Gcat: (embryonic stage 13, RNA in situ); (embryonic stage 15, RNA in situ); 2 more
- aay: (embryonic stage 14, RNA in situ); (embryonic stage 13, RNA in situ); 2 more
- CycA: (embryonic stage 14, RNA in situ); (embryonic stage 15, RNA in situ); 2 more
- mspo: (embryonic stage 15, RNA in situ); (embryonic stage 16, RNA in situ); 2 more
- Kr: (embryonic stage 13, RNA in situ); (embryonic stage 14, RNA in situ); 2 more
- CG5446: (embryonic stage 15, RNA in situ); (embryonic stage 13, RNA in situ); 2 more
- B-H1: (embryonic stage 15, RNA in situ); (embryonic stage 13, RNA in situ); 2 more
- bero: (embryonic stage 13, RNA in situ); (embryonic stage 14, RNA in situ); 2 more
- Cpr62Bb: (embryonic stage 16, RNA in situ); (embryonic stage 15, RNA in situ); 2 more
- Atat: (embryonic stage 13, RNA in situ); (embryonic stage 14, RNA in situ); 2 more
- CG13203: (embryonic stage 14, RNA in situ); (embryonic stage 16, RNA in situ); 2 more
- CG15097: (embryonic stage 15, RNA in situ); (embryonic stage 14, RNA in situ); 2 more
- Bug22: (embryonic stage 13, RNA in situ); (embryonic stage 16, RNA in situ); 2 more
- CAP: (embryonic stage 14, RNA in situ); (embryonic stage 13, RNA in situ); 2 more
- pdm2: (embryonic stage 14, RNA in situ); (embryonic stage 13, RNA in situ); 2 more
- Tektin-C: (embryonic stage 15, RNA in situ); (embryonic stage 13, RNA in situ); 2 more
- CG5359 (uncharacterized protein): (embryonic stage 15, RNA in situ); (embryonic stage 16, RNA in situ); 2 more
- AMPdeam: (embryonic stage 14, RNA in situ); (embryonic stage 15, RNA in situ); 2 more
- Scgalpha: (embryonic stage 14, RNA in situ); (embryonic stage 15, RNA in situ); 2 more
- jumu: (embryonic stage 13, RNA in situ); (embryonic stage 15, RNA in situ); 2 more
- Klp68D (Kinesin-like protein at 68D): (embryonic stage 13, RNA in situ); (embryonic stage 14, RNA in situ); 2 more
- CG17544: (embryonic stage 13, RNA in situ); (embryonic stage 14, RNA in situ); 2 more
- ct: (embryonic stage 14, RNA in situ); (embryonic stage 13, RNA in situ); 2 more
- Hsp67Bc: (embryonic stage 13, RNA in situ); (embryonic stage 16, RNA in situ); 2 more
- Act5C: (embryonic stage 15, RNA in situ); (embryonic stage 16, RNA in situ); 2 more
- ATP8A: (embryonic stage 13, RNA in situ); (embryonic stage 15, RNA in situ); 2 more
- CG10064: (embryonic stage 15, RNA in situ); (embryonic stage 14, RNA in situ); 2 more
- pst: (embryonic stage 14, RNA in situ); (embryonic stage 16, RNA in situ); 2 more
- CG11041: (embryonic stage 16, RNA in situ); (embryonic stage 13, RNA in situ); 2 more
- bru3: (embryonic stage 14, RNA in situ); (embryonic stage 13, RNA in situ); 2 more
- CG6569: (embryonic stage 14, RNA in situ); (embryonic stage 16, RNA in situ); 2 more
- CG7264: (embryonic stage 16, RNA in situ); (embryonic stage 13, RNA in situ); 2 more
- CG45263: (embryonic stage 15, RNA in situ); (embryonic stage 14, RNA in situ); 2 more
- Hs3st-A: (embryonic stage 16, RNA in situ); (embryonic stage 14, RNA in situ); 2 more
- Ptpmeg: (embryonic stage 13, RNA in situ); (embryonic stage 14, RNA in situ); 2 more
- GstD1: (embryonic stage 13, RNA in situ); (embryonic stage 16, RNA in situ); 2 more
- Cp110: (embryonic stage 14, RNA in situ); (embryonic stage 15, RNA in situ); 2 more
- tmod: (embryonic stage 14, RNA in situ); (embryonic stage 13, RNA in situ); 2 more
- CG12911: (embryonic stage 14, RNA in situ); (embryonic stage 13, RNA in situ); 2 more
- CG14253: (embryonic stage 13, RNA in situ); (embryonic stage 15, RNA in situ); 2 more
- CG10958: (embryonic stage 14, RNA in situ); (embryonic stage 15, RNA in situ); 2 more
- CG30001: (embryonic stage 14, RNA in situ); (embryonic stage 13, RNA in situ); 2 more
- CG13532: (embryonic stage 13, RNA in situ); (embryonic stage 14, RNA in situ); 2 more
- CG8172: (embryonic stage 15, RNA in situ); (embryonic stage 14, RNA in situ); 2 more
- ZnT35C: (embryonic stage 15, RNA in situ); (embryonic stage 13, RNA in situ); 2 more
- Aplip1: (embryonic stage 13, RNA in situ); (embryonic stage 15, RNA in situ); 2 more
- CG14968: (embryonic stage 15, RNA in situ); (embryonic stage 16, RNA in situ); 2 more
- CG7381: (embryonic stage 15, RNA in situ); (embryonic stage 14, RNA in situ); 2 more

Identifier: FBbt:00016023
Parent terms: is a developing embryonic structure; is a sensory nervous system primordium; is a dorsal ectoderm derivative; part of dorsal closure embryo
